PMC9096128-Table 1.docx-0-ATR ATR
Homo sapiens, Enrichr library Rummagene kinases

Study: PMC9096128
Set type: gene sets mined from supplementary tables of open-access papers
Resource: https://rummagene.com/

Genes (22):
- BRCA2 (BRCA2 DNA repair associated)
- CD274 (CD274 molecule)
- CHEK1 (checkpoint kinase 1)
- DPYD (dihydropyrimidine dehydrogenase)
- ERBB2 (erb-b2 receptor tyrosine kinase 2)
- FGF19 (fibroblast growth factor 19)
- FLT4 (fms related receptor tyrosine kinase 4)
- H3C13 (H3 clustered histone 13)
- H3C14 (H3 clustered histone 14)
- H3C15 (H3 clustered histone 15)
- JAK1 (Janus kinase 1)
- KIT (KIT proto-oncogene, receptor tyrosine kinase)
- MEN1 (menin 1)
- MYCN (MYCN proto-oncogene, bHLH transcription factor)
- NTRK2 (neurotrophic receptor tyrosine kinase 2)
- PIK3C3 (phosphatidylinositol 3-kinase catalytic subunit type 3)
- PPP2R1A (protein phosphatase 2 scaffold subunit Aalpha)
- RAD51D (RAD51 paralog D)
- ROS1 (ROS proto-oncogene 1, receptor tyrosine kinase)
- SPTA1 (spectrin alpha, erythrocytic 1)
- TP63 (tumor protein p63)
- VHL (von Hippel-Lindau tumor suppressor)
